Gene list: MP:0000324 increased mast cell number
Species: Mus musculus
Database: Enrichr library MGI Mammalian Phenotype 2017
Set type: genes associated with a phenotype

Genes (10):
Rabgef1, Sele, Kit, Sharpin, Fbn1, Kitl, Spred1, Agr2, Lyn, Enpp3
